GO term: growth cone membrane
Species: Danio rerio
Database: Gene Ontology annotations
Description: The portion of the plasma membrane surrounding a growth cone.
Identifier: GO:0032584
Parent terms: is a cellular anatomical structure; part of plasma membrane; part of growth cone
Aspect: cellular component
Evidence codes: IBA biological aspect of ancestor; IEA electronic annotation; ISS sequence or structural similarity

Genes annotated directly (5):
- flrt3 (fibronectin leucine rich transmembrane 3): located in, IEA
- lamp5 (lysosome associated membrane protein 5): located in, ISS; IEA
- gap43 (growth associated protein 43): located in, IEA
- exoc4 (exocyst complex component 4): is active in, IBA
- zfyve27 (zinc finger, FYVE domain containing 27): located in, IEA
